# ZBTB10 (zinc finger and BTB domain containing 10)

Organism: Homo sapiens
Source: ChEA3 tissue library, adipose
Content: genes co-expressed with the factor in samples of this tissue

Co-expressed genes (300):
MKLN1, BLTP1, VCPIP1, BRWD1, XRN1, RBMS3, HIPK3, VPS13C, CRYBG3, UBR5, BRAF, MED13, ATAD2B, ZNF292, RIF1, CLASP2, ZNF480, CHD9, FBXL4, DDX6, KANSL1L, ARHGAP5, UBR3, INO80D, MAP3K2,
AKAP9, WDFY3, RUFY2, FRYL, ELK4, LYST, ZEB2, DYRK1A, DMXL1, SCAF11, USP34, USP37, CEP350, CLOCK, ATF7IP, ZNF451, VPS13A, PPP6R3, ARFGEF1, HERC1, ZBTB37, TASOR, SMG1, MON2, PDS5B,
TIGD1, BMPR2, DDHD1, USP9X, ZNF800, UTRN, ELF2, VPS13D, CHD6, RFX3, PHF3, KMT2C, SETX, CCDC66, KDM7A, LPP, KDM5A, EFCAB13, RABGAP1L, MAML2, ATRX, CENPC, BDP1, MACF1, SHPRH,
JMJD1C, TOGARAM1, LNPEP, HELZ, TRAPPC3L, ATG2B, TRIP12, BRWD3, RELL1, SCAPER, TBL1XR1, NF1, RP11-749H20.3, KLHL24, TRPM7, CSPP1, PLEKHA5, CFAP69, PIKFYVE, PCM1, RB1CC1, BAZ2B, PRDM5, FCRL5, PDS5A,
ZBTB44, LHFPL5, KIAA0825, ZNF236, ZNF493, ASH1L, ADAM32, FGD4, DOCK4, GCSAML, AFF4, DENND4C, ZBTB43, MYCBP2, ZNF264, ZNF708, TUT4, ZNF717, MED13L, BIRC6, CDK13, SPG11, CPLANE1, RC3H1, PCNX1,
ABCA6, CAPS2, POLK, ITSN2, FMO5, NCOR1, USF3, PGBD2, SPTBN1, FNIP1, PHC3, GAB1, TECRL, B4GALNT2, USP45, ZNF721, AKAP11, TRAF6, AC024560.3, RANBP2, ZNF780A, CAPN7, KDM4C, YAF2, APLF,
BBIP1, N4BP2L2, TEX35, SLF2, MCM9, TTC21B, RALGAPA1, CCDC169, PHLDB2, SMAD2, NPAT, ALMS1, SMG1P3, ZNF471, SNRPGP4, MKRN5P, ERCC6L2, TMEM14EP, SNTB2, DMD, LRP6, CCDC144BP, SYNE2, ADGB, BTBD8,
RP11-453N18.1, ZNF207, BCL2, APOL6, ATL3, ARHGEF12, KIF1B, CCDC171, DIS3, PIK3C2A, NSD3, SPAG9, ZNF429, AHNAK, STX17, ABCA10, NFIB, RSBN1, ZNF621, DICER1, DUSP16, AGO3, NIPBL, PURA, ZNF280D,
ABCA9, N4BP2, CTD-2554C21.2, PBRM1, FBXO15, HEATR5B, SBF2, DIAPH2, RMND5A, SHOC1, UBR1, CCSER1, ZNF704, USP25, CFL1P1, JMY, RTTN, ZNF148, MDM4, MSH3, TULP4, PTAR1, DGKH, ZNF780B, LATS1,
PHF20L1, ZNF141, NBEAL1, BRD10, ICE1, SOX5, ZNF91, ANKRD12, RELCH, CYP46A1, ZNF407, ZNF644, CCDC7, ZNF808, SPATA31G1, QSER1, AP000769.1, UBR4, ZNF484, ZBED6, KIDINS220, LOC100421166, CEP162, FANCM, ZNF442,
TAS2R30, SENP6, RP11-1264N5.1, RP1-224A6.8, AP002962.1, MCC, GCFC2, RP11-9J18.1, GOLGA4, HECTD1, ERVW-1, UBR2, SGK3, FYB2, CREBRF, ZBTB34, SMG1P4, NFAT5, NRIP1, LINS1, ZNF782, TAS2R64P, STAG1, MAK, RP11-536C10.3,
SLC22A25, RP11-157K17.5, STRN, ASB4, ATXN1, RALGAPA2, RC3H2, SLMAP, USP31, KALRN, SMG1P5, ANGEL2, CYP2R1, PUS7L, RNF217, RP11-646I6.3, MLH3, GOLGB1, RNF213, FOXN2, AVL9, GPR155, DLG1, CCDC141, EPC1
